# PE(18:4(6Z,9Z,12Z,15Z)/20:5(5Z,8Z,11Z,14Z,17Z))

Organism: Homo sapiens
Source: Harmonizome dataset HMDB Metabolites of Enzymes
Set type: metabolite
Association: protein-metabolite associations by manual literature curation
Measurement: association by literature curation

Genes (42):
ABHD4, ATP10A, ATP10B, ATP10D, ATP11A, ATP11B, ATP11C, ATP8A1, ATP8A2, ATP8B1, ATP8B2, ATP8B3, ATP8B4, ATP9A, CEPT1, NAPEPLD, PEBP1, PEBP4, PEMT, PISD, PLA2G10, PLA2G12B, PLA2G1B, PLA2G2D, PLA2G2E,
PLA2G2F, PLA2G3, PLA2G4A, PLA2G4B, PLA2G5, PLA2G6, PLD1, PLD2, PLD3, PLD4, PLSCR1, PLSCR2, PLSCR3, PLSCR4, PLSCR5, PLTP, SELENOI

Link: http://www.hmdb.ca/metabolites/HMDB09203
